Disease: retinitis pigmentosa 92
Species: Xenopus laevis
Database: Alliance of Genome Resources disease annotations
Description: A retinitis pigmentosa characterized by relatively mild disease, with onset of night blindness and vision loss in the third to sixth decades of life that has material basis in homozygous mutation in the HKDC1 gene on chromosome 10q22.
Identifier: DOID:0061107
Synonyms: RP92
Parent terms: is a autosomal recessive disease; is a retinitis pigmentosa
Evidence codes: IEA electronic annotation

Associated genes (2):
- hkdc1.L (hexokinase domain containing 1 L homeolog): implicated via orthology, IEA based on HKDC1 (Hsa)
- hkdc1.S (hexokinase domain containing 1 S homeolog): implicated via orthology, IEA based on HKDC1 (Hsa)
